# endosome fission

Organism: Mus musculus
Source: Gene Ontology annotations
Aspect: biological process
Evidence codes: IBA biological aspect of ancestor; IEA electronic annotation; ISO sequence orthology; ISS sequence or structural similarity

The process by which early and late endosomes undergo budding and fission reactions that separate regions destined for lysosomal degradation from carriers to be recycled to the plasma membrane.

Genes annotated directly (4):
- Washc5 (WASH complex subunit 5): acts upstream of or within, ISO PMID:30061306 | involved in, IBA
- Coro1c (coronin, actin binding protein 1C): involved in, ISS; IEA; ISO
- Wipi1 (WD repeat domain, phosphoinositide interacting 1): involved in, ISS; IEA; ISO
- Tmcc1 (transmembrane and coiled coil domains 1): involved in, ISS; IBA; IEA; ISO

Identifier: GO:0140285
Parent terms: is a organelle fission
